ZNF644 (zinc finger protein 644)
Homo sapiens, ChEA3, GTEx co-expression library

Content: the 300 genes whose expression follows the factor's most closely across GTEx samples

Co-expressed genes (300):
ZZZ3, CASP8AP2, ZNF146, LATS1, PPIG, ZNF501, ICE1, GABPA, ZNF354C, ESF1, POLK, CWC22, ZNF507, TCF12, ZNF322, ZNF197, ERCC6L2, RIF1, OTUD6B, KLHL20, FRS2, ZBTB38, ICE2, ALKBH8, NEMF,
TTC21B, FAM133B, BAZ1B, RO60, CHD9, TRMT13, LTN1, PTAR1, COPS2, EPC2, U2SURP, SNX13, SRFBP1, MTX3, ZCCHC4, RBM27, CSNK1G3, ASH1L, NUP54, FBXL3, ZNF621, ZNF148, KRR1, LSM14A, ZXDA,
HCG11, ZNF397, PRIMPOL, RRN3, ZNF790, ZNF639, STAG1, ZNF527, MIGA1, SMAD4, USP16, SOCS6, UBE3A, CEP120, BMI1, PCNP, SHPRH, MTREX, PBRM1, MKLN1, KLHL28, MED13, BDP1, SMAD5, ANKRD28,
ZNF260, UPF2, PIBF1, ZNF84, UTP23, CDC73, PHF3, ATP6V0D1, ANKRD13C, TSLIG2, UTP14C, SETD7, GOPC, YTHDF3, KRCC1, TEAD1, EEA1, RSF1, ZSCAN21, SCAF8, KLHL9, PURA, ZNHIT6, RFXAP, ATF1,
ZNF17, ZNF678, AGPS, ZFP37, ZBTB8A, TAOK1, ZNF280D, ZNF24, RC3H2, UBXN2A, METTL15, CDC5L, BBS10, TTC33, MLH3, PCGF6, NR3C1, SOCS5, ZNF568, AIMP1, CAPN7, ANKRD12, ANAPC10, CUL5, ATP6V0C,
MIB1, MYNN, SGCB, RMP64, DEK, SMARCE1, SETD2, ATP6AP1, DHX29, STAG2, ZEB1, ZFX, CGGBP1, ZC3H7A, ZNF566, MAP3K7, CWF19L2, ZNF565, TNPO1, ZNF181, SIRT1, ZNF420, RALGAPA1P1, MBTPS2, HYCC1,
GNB2, IL6ST, DCAF17, CNTLN, ZNF383, MCPH1, LYSMD3, CRK, FBXL4, RPS6KB1, THAP6, WDR89, ASNSD1, GTPBP10, KRIT1, PPIL4, TAB2, RAB3GAP2, ZSCAN12, CTDSPL2, TAS2R20, FGD5-AS1, NUFIP1, WASHC4, NSRP1,
SCAF11, PARD3B, UFL1, DPY19L4, TET1, VEZF1, ATRX, PUM1, NUP160, MAP4K3, TAF2, PHIP, AP4E1, SENP6, COMMD2, CEBPZ, AP1B1, ARF5, UACA, METTL16, RIOK2, ATP6V0B, USP34, ZNF891, RRP15,
KAT6B, ZNF654, GCFC2, POLR1F, RASSF8, CFAP97, ARL13B, UBR1, PPP4R2, VPS9D1, SPART, BRD10, ZFR, AFF4, TMX3, ZNF32-AS2, NUP133, KLHDC1, ZNF283, DNAJC24, TAF1, DNAJC13, ANKRD13D, ZC3H12C, USP14,
NOC3L, MTAP, ZBTB1, LRRC58, USP8, MTRR, GPALPP1, MTDH, CARF, PHC3, ZNF268, ZNF879, FOXJ3, FER, C11orf58, THAP1, WBP4, ZNF70, PIK3CA, VIRMA, ZNF649, SBF2, APBB2, RBM41, API5,
CNOT4, TRAPPC14, UGDH-AS1, ZNF572, CYP2U1, ATG12, SP3, TAS2R19, SP4, MED1, LRCH3, ZBTB6, HMGXB4, EPC1, TCEA1, ZNF614, COPE, NF1, UTP20, OTUB1, ZCCHC10, TAF1A, SEC24B, KATNB1, TRIP11,
LCA5, IPO7, TRPM7, DDX18, LRP6, DMD, CCAR1, NOL11, ZNF347, TRIM32, PAIP1, CEP57L1, SH3PXD2A, STRN3, SOCS4, C5orf24, TIGD7, CDC27, SAV1, ZBTB26, MBNL2, EHBP1, HOXC8, NIPBL, TYW1
